PMC6547541-13059 2019 1713 MOESM2 ESM.xlsx-Betw DN-Unnamed 54
Homo sapiens, Enrichr library Rummagene signatures

Study: PMC6547541
Set type: gene sets mined from supplementary tables of open-access papers
Resource: https://rummagene.com/

Labelled down (86):
- SRSF8 (serine and arginine rich splicing factor 8)
- PROSER1 (proline and serine rich 1)
- JUN (Jun proto-oncogene, AP-1 transcription factor subunit)
- HEYL (hes related family bHLH transcription factor with YRPW motif like)
- NPNT (nephronectin)
- TRIM26 (tripartite motif containing 26)
- SUPT4H1 (SPT4 homolog, DSIF elongation factor subunit)
- SYT13 (synaptotagmin 13)
- TRIM9 (tripartite motif containing 9)
- ZNF593 (zinc finger protein 593)
- PKHD1 (PKHD1 ciliary IPT domain containing fibrocystin/polyductin)
- SPOP (speckle type BTB/POZ protein)
- RAB6C (RAB6C, member RAS oncogene family)
- OLFM1 (olfactomedin 1)
- RAB6A (RAB6A, member RAS oncogene family)
- INPPL1 (inositol polyphosphate phosphatase like 1)
- RBM14-RBM4 (RBM14-RBM4 readthrough)
- PLA2G10 (phospholipase A2 group X)
- RAB6D (RAB6D, member RAS oncogene family)
- UBA7 (ubiquitin like modifier activating enzyme 7)
- PPRC1 (PPARG related coactivator 1)
- SMARCC1 (SWI/SNF related BAF chromatin remodeling complex subunit C1)
- SYNPO (synaptopodin)
- NME2P1 (NME2 pseudogene 1)
- SPPL3 (signal peptide peptidase like 3)
- RPS23 (ribosomal protein S23)
- MSX2 (msh homeobox 2)
- RELA (RELA proto-oncogene, NF-kB subunit)
- SNCA (synuclein alpha)
- OVOL1 (ovo like transcriptional repressor 1)
- MAGED2 (MAGE family member D2)
- PAWR (pro-apoptotic WT1 regulator)
- TBL1Y (transducin beta like 1 Y-linked)
- JUP (junction plakoglobin)
- NME1-NME2 (NME1-NME2 readthrough)
- PYHIN1 (pyrin and HIN domain family member 1)
- SRCAP (Snf2 related CREBBP activator protein)
- RBM14 (RNA binding motif protein 14)
- RAB2A (RAB2A, member RAS oncogene family)
- POLR2H (RNA polymerase II, I and III subunit H)
- ZC3H12A (zinc finger CCCH-type containing 12A)
- SMAD1 (SMAD family member 1)
- TBL1X (transducin beta like 1 X-linked)
- IMP3 (IMP U3 small nucleolar ribonucleoprotein 3)
- SRSF9 (serine and arginine rich splicing factor 9)
- RPS2 (ribosomal protein S2)
- SFPQ (splicing factor proline and glutamine rich)
- ZP1 (zona pellucida glycoprotein 1)
- SDF4 (stromal cell derived factor 4)
- SIX2 (SIX homeobox 2)
- NFE2L2 (NFE2 like bZIP transcription factor 2)
- LSM14A (LSM14A mRNA processing body assembly factor)
- PSMB10 (proteasome 20S subunit beta 10)
- SZT2 (SZT2 subunit of KICSTOR complex)
- RUVBL2 (RuvB like AAA ATPase 2)
- MORF4L2 (mortality factor 4 like 2)
- NUP88 (nucleoporin 88)
- MAF1 (MAF1 negative regulator of RNA polymerase III)
- NME2 (NME/NM23 nucleoside diphosphate kinase 2)
- ZNF598 (zinc finger protein 598, E3 ubiquitin ligase)
- SRPK1 (SRSF protein kinase 1)
- OTUD7B (OTU deubiquitinase 7B)
- RHOG (ras homolog family member G)
- SMG5 (SMG5 nonsense mediated mRNA decay factor)
- SHROOM3 (shroom family member 3)
- SNRNP70 (small nuclear ribonucleoprotein U1 subunit 70)
- PTPN22 (protein tyrosine phosphatase non-receptor type 22)
- NR1H2 (nuclear receptor subfamily 1 group H member 2)
- MED1 (mediator complex subunit 1)
- HSF1 (heat shock transcription factor 1)
- TRIM25 (tripartite motif containing 25)
- PSMD3 (proteasome 26S subunit, non-ATPase 3)
- WWC1 (WW and C2 domain containing 1)
- ZBED6 (zinc finger BED-type containing 6)
- PBX1 (PBX homeobox 1)
- SMARCB1 (SWI/SNF related BAF chromatin remodeling complex subunit B1)
- TRPV4 (transient receptor potential cation channel subfamily V member 4)
- SMAD6 (SMAD family member 6)
- PIH1D1 (PIH1 domain containing 1)
- PINK1 (PTEN induced kinase 1)
- TRADD (TNFRSF1A associated via death domain)
- SAFB2 (scaffold attachment factor B2)
- SAV1 (salvador family WW domain containing protein 1)
- NEUROD1 (neuronal differentiation 1)
- ZMIZ2 (zinc finger MIZ-type containing 2)
- MNDA (myeloid cell nuclear differentiation antigen)
